# resistance to chemicals: decreased (tellurite)

Organism: Saccharomyces cerevisiae S288C
Source: Saccharomyces Genome Database phenotype annotations

Genes whose perturbation gives this phenotype (129):
- AAN1 (Aan1p): null, homozygous diploid PMID:20675578
- ADE57 (bifunctional aminoimidazole ribotide synthase/glycinamide ribotide synthase): null, homozygous diploid PMID:20675578
- ADE8 (phosphoribosylglycinamide formyltransferase): null, homozygous diploid PMID:20675578
- AIM29 (Aim29p): null, homozygous diploid PMID:20675578
- ARG82 (inositol polyphosphate multikinase): null, homozygous diploid PMID:20675578
- BCH2 (Bch2p): null, homozygous diploid PMID:20675578
- BRE1 (E3 ubiquitin-protein ligase BRE1): null, homozygous diploid PMID:20675578
- BRP1 (Brp1p): null, homozygous diploid PMID:20675578
- BUD27 (prefoldin-like protein): null, homozygous diploid PMID:20675578
- CEM1 (fatty acid synthase CEM1): null, homozygous diploid PMID:20675578
- CHA4 (Cha4p): null, homozygous diploid PMID:20675578
- CHO2 (phosphatidylethanolamine N-methyltransferase): null, homozygous diploid PMID:20675578
- CKA1 (casein kinase 2 catalytic subunit CKA1): null, homozygous diploid PMID:20675578
- COQ2 (4-hydroxybenzoate octaprenyltransferase): null, homozygous diploid PMID:20675578
- COS1 (Cos1p): null, homozygous diploid PMID:20675578
- CTK1 (cyclin-dependent serine/threonine protein kinase CTK1): null, homozygous diploid PMID:20675578
- CUE3 (Cue3p): null, homozygous diploid PMID:20675578
- DBP7 (putative ATP-dependent RNA helicase): null, homozygous diploid PMID:20675578
- DEG1 (pseudouridine synthase DEG1): null, homozygous diploid PMID:20675578
- DOT1 (histone methyltransferase DOT1): null, homozygous diploid PMID:20675578
- DTR1 (Dtr1p): null, homozygous diploid PMID:20675578
- DUG2 (glutamine amidotransferase subunit DUG2): null, homozygous diploid PMID:20675578
- ECM25 (Ecm25p): null, homozygous diploid PMID:20675578
- EMP46 (Emp46p): null, homozygous diploid PMID:20675578
- EOS1 (Eos1p): null, homozygous diploid PMID:20675578
- ERV14 (cornichon family protein): null, homozygous diploid PMID:20675578
- FAR1 (cyclin-dependent protein serine/threonine kinase inhibiting protein FAR1): null, homozygous diploid PMID:20675578
- FCY22 (purine-cytosine permease): null, homozygous diploid PMID:20675578
- FIS1 (Fis1p): null, homozygous diploid PMID:20675578
- FPS1 (Fps1p): null, homozygous diploid PMID:20675578
- FYV4 (mitochondrial 37S ribosomal protein mS41 FYV4): null, homozygous diploid PMID:20675578
- GAS1 (1,3-beta-glucanosyltransferase GAS1): null, homozygous diploid PMID:20675578
- GET1 (GET complex subunit GET1): null, homozygous diploid PMID:20675578
- GYP7 (GTPase-activating protein GYP7): null, homozygous diploid PMID:20675578
- HAC1 (transcription factor HAC1): null, homozygous diploid PMID:20675578
- HMF1 (putative isoleucine biosynthesis protein HMF1): null, homozygous diploid PMID:20675578
- HMO1 (Hmo1p): null, homozygous diploid PMID:20675578
- HOM6 (homoserine dehydrogenase): null, homozygous diploid PMID:20675578
- HOS2 (histone deacetylase HOS2): null, homozygous diploid PMID:20675578
- HPF1 (mannoprotein): null, homozygous diploid PMID:20675578
- INO2 (Ino2p): null, homozygous diploid PMID:20675578
- INO4 (Ino4p): null, homozygous diploid PMID:20675578
- INP52 (phosphatidylinositol-3-/phosphoinositide 5-phosphatase INP52): null, homozygous diploid PMID:20675578
- KCH1 (Kch1p): null, homozygous diploid PMID:20675578
- KRE28 (Kre28p): null, homozygous diploid PMID:20675578
- LOS1 (Ran GTPase-binding protein LOS1): null, homozygous diploid PMID:20675578
- MAC1 (Mac1p): null, homozygous diploid PMID:20675578
- MCK1 (serine/threonine/tyrosine protein kinase MCK1): null, homozygous diploid PMID:20675578
- MDM31 (Mdm31p): null, homozygous diploid PMID:20675578
- MET17 (bifunctional cysteine synthase/O-acetylhomoserine aminocarboxypropyltransferase MET17): null, classical genetics PMID:20675578
- MET22 (3'(2'),5'-bisphosphate nucleotidase): null, homozygous diploid PMID:20675578
- MGA2 (Mga2p): null, homozygous diploid PMID:20675578
- MNN10 (alpha-1,6-mannosyltransferase): null, homozygous diploid PMID:20675578
- MRT4 (ribosome assembly factor MRT4): null, homozygous diploid PMID:20675578
- MTC2 (Mtc2p): null, homozygous diploid PMID:20675578
- MUP1 (Mup1p): null, homozygous diploid PMID:20675578
- NPR2 (nitrogen permease regulating protein NPR2): null, homozygous diploid PMID:20675578
- NST1 (Nst1p): null, homozygous diploid PMID:20675578
- OAR1 (3-oxoacyl-): null, homozygous diploid PMID:20675578
- OPI8 (Dubious open reading frame; unlikely to encode a functional protein, based on available experimental and comparative sequence data; partially overlaps verified gene DID2/YKR035W-A): null, homozygous diploid PMID:20675578
- OST4 (olichyl-diphosphooligosaccharide--protein glycotransferase OST4): null, homozygous diploid PMID:20675578
- PAL1 (Pal1p): null, homozygous diploid PMID:20675578
- PBS2 (mitogen-activated protein kinase kinase PBS2): null, homozygous diploid PMID:20675578
- PHO80 (Pho80p): null, homozygous diploid PMID:20675578
- PIH1 (Pih1p): null, homozygous diploid PMID:20675578
- PKR1 (Pkr1p): null, homozygous diploid PMID:20675578
- QCR9 (ubiquinol--cytochrome-c reductase subunit 9): null, homozygous diploid PMID:20675578
- RAD57 (putative DNA-dependent ATPase RAD57): null, homozygous diploid PMID:20675578
- RCF2 (Rcf2p): null, homozygous diploid PMID:20675578
- REI1 (Rei1p): null, homozygous diploid PMID:20675578
- RPL16B (60S ribosomal protein uL13 RPL16B): null, homozygous diploid PMID:20675578
- RPL40B (ubiquitin-60S ribosomal protein eL40 RPL40B fusion protein): null, homozygous diploid PMID:20675578
- RPS28B (40S ribosomal protein eS28 RPS28B): null, homozygous diploid PMID:20675578
- RRT12 (Rrt12p): null, homozygous diploid PMID:20675578
- RTC1 (Rtc1p): null, homozygous diploid PMID:20675578
- RTC2 (cationic amino acid transporter): null, homozygous diploid PMID:20675578
- RTC3 (Rtc3p): null, homozygous diploid PMID:20675578
- RTN1 (Rtn1p): null, homozygous diploid PMID:20675578
- RTT101 (cullin RTT101): null, homozygous diploid PMID:20675578
- RTT109 (H3 histone acetyltransferase RTT109): null, homozygous diploid PMID:20675578
- RVS161 (amphiphysin-like protein RVS161): null, homozygous diploid PMID:20675578
- SAM1 (methionine adenosyltransferase SAM1): null, homozygous diploid PMID:20675578
- SAM2 (methionine adenosyltransferase SAM2): null, homozygous diploid PMID:20675578
- SAW1 (DNA-binding protein SAW1): null, homozygous diploid PMID:20675578
- SCS2 (phosphatidylinositol-binding protein SCS2): null, homozygous diploid PMID:20675578
- SDH8 (Sdh8p): null, homozygous diploid PMID:20675578
- SDS3 (Sds3p): null, homozygous diploid PMID:20675578
- SIF2 (Sif2p): null, homozygous diploid PMID:20675578
- SIN3 (transcriptional regulator SIN3): null, homozygous diploid PMID:20675578
- SKA1 (Ska1p): null, homozygous diploid PMID:20675578
- SKN7 (kinase-regulated stress-responsive transcription factor SKN7): null, homozygous diploid PMID:20675578
- SLA1 (cytoskeletal protein-binding protein SLA1): null, homozygous diploid PMID:20675578
- SLM6 (Slm6p): null, homozygous diploid PMID:20675578
- SLX5 (SUMO-targeted ubiquitin ligase complex subunit SLX5): null, homozygous diploid PMID:20675578
- SNF1 (AMP-activated serine/threonine-protein kinase catalytic subunit SNF1): null, homozygous diploid PMID:20675578
- SNF11 (Snf11p): null, homozygous diploid PMID:20675578
- SNF5 (Snf5p): null, homozygous diploid PMID:20675578
- SNF6 (Snf6p): null, homozygous diploid PMID:20675578
- SOH1 (mediator complex subunit SOH1): null, homozygous diploid PMID:20675578
- SPT3 (transcriptional regulator SPT3): null, homozygous diploid PMID:20675578
- SPT8 (SAGA complex subunit SPT8): null, homozygous diploid PMID:20675578
- SRB2 (Srb2p): null, homozygous diploid PMID:20675578
- SRP40 (Srp40p): null, homozygous diploid PMID:20675578
- STP1 (Stp1p): null, homozygous diploid PMID:20675578
- TCO89 (Tco89p): null, homozygous diploid PMID:20675578
- TDA5 (Tda5p): null, homozygous diploid PMID:20675578
- TRP5 (tryptophan synthase TRP5): null, homozygous diploid PMID:20675578
- UBX2 (Ubx2p): null, homozygous diploid PMID:20675578
- UME6 (DNA-binding transcriptional regulator UME6): null, homozygous diploid PMID:20675578
- URE2 (glutathione peroxidase): null, homozygous diploid PMID:20675578
- UTR1 (NADH/NAD(+) kinase): null, homozygous diploid PMID:20675578
- VID24 (glucose-induced degradation complex subunit VID24): null, homozygous diploid PMID:20675578
- VMA21 (Vma21p): null, homozygous diploid PMID:20675578
- VPS1 (dynamin-like GTPase VPS1): null, homozygous diploid PMID:20675578
- VPS24 (ESCRT-III subunit protein VPS24): null, homozygous diploid PMID:20675578
- YCR050C (uncharacterized protein): null, homozygous diploid PMID:20675578
- YCR087W: null, homozygous diploid PMID:20675578
- YER119C-A: null, homozygous diploid PMID:20675578
- YET1 (Yet1p): null, homozygous diploid PMID:20675578
- YFL032W: null, homozygous diploid PMID:20675578
- YGL218W: null, homozygous diploid PMID:20675578
- YGR054W (translation initiation factor 2A): null, homozygous diploid PMID:20675578
- YJL028W (uncharacterized protein): null, homozygous diploid PMID:20675578
- YJL175W: null, homozygous diploid PMID:20675578
- YLR294C: null, homozygous diploid PMID:20675578
- YMR031W-A: null, homozygous diploid PMID:20675578
- ZIP2 (Zip2p): null, homozygous diploid PMID:20675578
- ZNG1 (GTP-dependent zinc transferase): null, homozygous diploid PMID:20675578
- ZRT2 (low-affinity Zn(2+) transporter ZRT2): null, homozygous diploid PMID:20675578

Parent terms: is a resistance to chemicals: decreased
